Organism: Homo sapiens
Source: Harmonizome dataset Klijn et al., Nat. Biotechnol., 2015 Cell Line Gene Expression Profiles
Set type: cell line
Association: gene-cell line associations by differential expression of gene across cell lines
Measurement: gene expression by RNA-seq

High expression (671):
FRRS1, ATP2A2, GSR, AGFG1, TKT, RDH12, ZDHHC12, CCDC191, MOB3C, KIF13B, LOC100133091, PHEX, SNX33, WDR77, SYNGR2, ATRN, LRRC8A, VANGL1, TRIM47, AGL, DAB2IP, LOC100133286, CBR1, CBR3, KLHL25,
MIR4315-2, JAG1, DNAJB4, RIPK2, ZDHHC9, LOC646021, LOC100289097, SRGAP3, CBR3-AS1, TUBB4B, GCLM, ABHD4, AKR1C3, KIAA0319, DOLPP1, AP2B1, ADAM17, SPR, VEZT, OSGIN2, TMTC3, S1PR5, SLC3A2, LRFN3, CIMIP2A,
MIR3615, RHBDL2, WDR45B, ACVR1, CLMB, GGT1, TNFAIP1, PSME3, SRC, TSPAN7, ADCY5, CTTNBP2NL, ARMC7, EXOC6B, TRIM16L, RAB14, KIAA1671, MAPK6, PSMD11, GTF3C4, PHETA1, ME1, G6PD, GOSR1, SLC7A11,
NMT1, HGD, MYOM1, ANKEF1, ARL4D, ABCC1, RBMXL1, ABCC2, IGSF3, KTI12, RRAGA, KAT14, SLC6A6, LRRC8B, RITA1, TSSK2, PPP2CB, MKNK1, MED22, ZDHHC18, USP31, BTBD8, RAP1GAP, PXMP2, TLR6,
PCED1B, RAB35, SRXN1, GOLGA2P7, LAD1, TRAM1, ABCA12, COA3, THSD1, RNY5, FTL, FOXD2, SLC7A11-AS1, TLK1, LOC642423, TUBA4A, RAB5C, WIPF2, JAK1, TUBG1, TOR4A, RAB5IF, MAGI3, SLC2A12, SULT2B1,
DNLZ, MAFG, ACTG1, PGD, CCDC47, ITM2B, POMGNT2, TMEM97, FEZ1, TGIF2-RAB5IF, STXBP4, MVB12B, FZD5, TLR1, SLC7A5, LOC440300, BID, LOC100129550, AK8, AHCYL1, FECH, ZC3H12A, SLX4IP, TMEM40, SNORD42B,
CIMAP2, LOC286190, ZNF395, GLTP, LACTB2, EGF, SPAG5-AS1, EXTL3, TRAK1, ONECUT2, ATP5MC1, SDF2, SPPL3, SLC30A7, LOC646626, TXNRD1, ADAP2, RAB10, NF1, PANX2, DNTTIP2, TLNRD1, GPAT3, NR3C2, LOC440434,
TEFM, RAP2B, UGDH, TXNDC12, EIF4E2, SERPINF2, CEACAM19, TXN, NUMBL, RARB, NSUN4, ALG6, NPTN, PTPRK, FAM120A, OSGIN1, ITPKC, WDR82, FAF1, OSBPL9, CA12, IGF1R, RETREG3, MKNK1-AS1, RAD51L3-RFFL,
GADD45A, NT5DC2, NEIL3, CALM3, ITGAV, UBE3B, STX6, ASPH, NECTIN1, GPX2, MESD, CYB5R5, DHRS13, RUNDC1, STOML1, SIDT1, GPR107, DDX31, NHERF1, RFFL, SLC31A2, SDCBP2, CYB561D1, GALNT3, SLC3A1,
C15orf40, TTC4, STK26, EPN3, MTHFS, CHMP1A, LOC654841, DDX52, PALLD, CFAP251, ZNF888, USP33, GNAI3, PLCXD2, PLCD4, MROH7-TTC4, S100A2, SLC12A8, RIT1, DCTN1-AS1, PSMD5, MKRN2OS, JPT1, MTSS1, HHEX,
MGST1, ZBTB20, TXNDC17, LOXL4, LEPROTL1, SLC71A1, NRARP, GNA13, ABLIM1, TSN, AKIRIN2, CLTC, FLJ45513, FPGT, LOC401068, ASRGL1, STAB1, ENOX2, GJA9, FAM120AOS, GALNT18, TSKU, PEDS1, CDHR2, FNBP1L,
ZNHIT3, RFT1, PFKFB3, MACROD2, POLR1G, CMPK1, SLC5A10, TUBA1C, MIR564, ST20-MTHFS, NR2F2, TMEM218, EFCAB14, MTMR2, NT5C3B, TRIM32, IGFALS, FPGS, LDAF1, ABHD2, MRPL50, SLC27A4, DMAC1, ZSCAN31, LOC400590,
GLIS3, IQANK1, LITATS1, DCTN6, AAGAB, CSNK1G1, CRYZ, ALAS1, BLTP2, CMTM6, PPP1R13L, FPGT-TNNI3K, GALNT4, PDCD6IP, NAA20, NCBP1, SNORD17, PTRH2, SFN, NDRG4, SPSB1, LOC730257, NAMPT, SPPL2A, CMTM8,
ZNF189, PRXL2A, PRSS23, CASC3, CYP2S1, SLC35G1, DEDD2, TTC38, BCAP31, POC1B-GALNT4, LOC100507002, POP5, PTGR1, IPPK, SDC1, NPLOC4, DENND4C, EEIG1, KCTD2, EFCAB5, MIR1226, NFU1, GPR157, MYORG, PDLIM5,
AMIGO1, ORMDL2, STARD3, MYO1B, ATP1A1, MAFG-AS1, SQOR, UBAC2, TMEM160, GRTP1, TSLIG3B, TRIM16, CIDEC, FGD6, SNX11, PPP1R26, FKBP1A-SDCBP2, UQCRC1, SNORD23, FERMT1, IFNGR1, PTGFRN, BAG6, NSDHL, DHX8,
LURAP1L, TMEM141, SRSF9, SACK1H, PRRG2, PSMD3, AGPS, BBS4, LNX2, PSPH, CDR2L, METTL2A, NELFB, SF3B6, HSPE1, HSPA1A, FAAHP1, JUNB, IQCH, CAPZA1, DGCR2, EFCAB14-AS1, UNG, HAS3, C12orf75,
TDP2, TAF15, PLEKHM1, ANAPC11, C6orf47, FAABTP, INAVA, CLPTM1, SURF4, PSMB3, TMEM216, LOC389247, EI24, LCLAT1, ARIH1, RNF121, MSANTD3, CRLF3, TMEM138, AOC2, INKA1, LBH, PAWR, RAD51D, FBXO16,
ENTPD3, FZD6, DOLK, MRPL27, PLLP, FOXO1, AXDND1, ARPP19, ERMP1, NPB, RXRA, RAG1, HIPK1, TMEM127, ZBTB45, LOC100131373, HNRNPA3P1, CD58, GNG5, MANBAL, UNKL, SEL1L3, INTS14, CYB5A, WDR47,
NFKBIB, FRK, C3orf52, REXO4, CLIC1, VCF1, DQX1, ZNF154, SLC25A24, RBPMS, RTCA, DTX2, HSPA4L, GINS3, GOLGA7B, ETV6, CLN5, CLN8, ATG9A, RAB40C, POMGNT1, RAB3B, FLOT2, ITSN2, MACIR,
RDH10, TMBIM1, BCL2L13, MED13, PRKD2, COX6A1, MEGF9, KIF9, KLHL2, WASH7P, TP53I3, STX17-AS1, SACK1G, DHCR24, SH3BGRL2, WBP2, ATP5PB, JMJD6, IFT20, TMEM238, CDC26, RP2, SPARCL1, TMEM250, EFNB1,
PSMA4, LRRC8C, HSPE1-MOB4, SLC23A1, HSPA1B, PIGS, F11R, CHMP2A, PPP2R1A, UBE2H, SLC2A5, TWF2, CLTRN, CRKL, UBE2Q2, HP11026, OGFOD3, GPC1, PNPO, NFKB1, EIF4A3, TEN1, BCL10, CD276, CRYBG2,
SLC35F2, TAF5L, SLC41A2, NKIRAS2, SCAMP2, ZDHHC3, NRCAM, GTF3C5, NOL11, ABL1, MRPS7, ARL13A, PRPF4, STRA13, EEPD1, DHX34, BCYRN1, KLHL36, SPAG16, SLC46A1, SNRPD2, TMEM223, PEX2, ECHDC2, LOC100506860,
CDK12, PRDM4, HSPBP1, TNFSF10, ANKRD27, TASP1, TPM3P9, TMUB2, SLC35D2, UBE2Z, TRAF4, CORO1C, GLRX, TTI2, LSM12, CTSH, OSBPL2, IL4R, PRR34-AS1, NDUFAF3, GDAP2, KCNK7, GRB7, FTSJ3, BLCAP,
B3GNT5, TCTN2, CTNNB1, HSPB1, SNX7, AMFR, ATP7A, FGFR3, SNRNP25, RRS1, NBN, RABL6, SIN3A, CENPP, RB1, OMA1, MATN2, TMCC2, NDUFA12, SLC36A1, ST3GAL5, PTBP3, EID3, FZD3, KAT7,
ZNF547, ZSCAN2, VILL, PATJ, DIABLO, NDUFA3, C19orf73, PPP4R4, BCL3, EMC10, UBXN2B, SPAG17, GPANK1, LINC00673, SLC16A14, JUP, NDFIP2, TOM1L1, ATP6V0A1, DOCK7, FBXO32, NICOL1, TMEM14A, PRRC2A, SPATS2L,
PLAC8L1, COA7, IMP3, VSIG10, RDM1, LRRC28, FA2H, MAPKAP1, RAB21, ATP8B1, ANO1, PRRG4, TRAF1, PRSS12, ANKRD40, AMIGO2, UBE2MP1, HACD3, STRN4, MAK16, RAB15, UQCRFS1, AP1S3, ZNF219, MLX,
DUSP3, ACOT11, STAT4, GPR39, SUDS3, HACL1, MRPS12, ERP44, LYSMD2, CORO2A, LOC100505716, PPP5D1P, CHMP4B, NDUFA8, RAB2A, RAMAC, WASHC4, PLPP6, SRP68, GSDME, PRH1

Low expression (755):
FOXN3, DRP2, ARID2, LSMEM1, TIMM23B, LOC171391, DNAJC9-AS1, TEX22, FAR1, KIF4B, SPDYE1, RCCD1, ENO4, MNMIP1, EGFL8, AGAP6, TAF7, ASMTL-AS1, LOC729737, RRM2, CLDN20, ERV3-1, CUL9, PPP1R3F, ZNF451,
RASA3, BAG2, KLF13, TSC2, MIR1182, CTAGE7P, ZNF510, SNORA44, SYCE2, ZNF76, HERC2P9, TMC2, SNORD50A, ARR3, PFN4, LOC283922, WHAMMP1, LOC644656, PTP4A3, DMAP1, NEU1, SLC25A45, FBXO38, SYNGAP1, STAC3,
EVI5L, IVD, GNE, C1orf54, TLE6, ARMH1, PPT2-EGFL8, TRIM24, CCDC78, KCNQ1OT1, PHKA2, PCNT, LINC00957, ZNF785, DGLUCY, COPG2, PRRT1, ABCD4, SNORD118, DCP1B, WDR45, IZUMO4, SNORA13, MIR4517, GRIPAP1,
SLU7, HSD11B1L, PCSK4, LOC100289230, STON1-GTF2A1L, ZNF253, FAM120C, DXO, MST1P2, ZNF354A, IMPDH1, PEPD, FAM89A, PLCB2, FAM229A, OGT, ADHFE1, ALG13, FAHD2CP, PRPF39, HK2, FP6628, RNF31, TTC31, RIOK2,
OSBPL5, RBM3, B3GALT4, MAP7D3, KAZALD1, LOC100288152, HSPB6, LRRN4CL, PIGZ, OBSL1, NT5M, PARGP1, GPKOW, HYI, TLCD3B, KLHDC2, HDAC6, ZNF695, CLIC4, BCOR, ROBO3, AP5Z1, SLC27A3, LOC100131347, USP11,
BCL6B, HCG18, ANKLE1, TAF1, CLEC4A, FOXRED2, PRAF2, WHR1, VPS9D1-AS1, COLGALT2, HSD17B8, ZNF354B, LOC100505942, SNAPC2, NEURL2, SREK1, QTRT2, LYG2, NSUN5, TCEAL9, FAM228B, C19orf38, HCST, TRIM72, FAM171A1,
INAFM2, POLH, FBXO24, TRMT1, REEP2, PLXND1, SCUBE3, PBX2, DDX41, DDX17, IFT122, WASHC2C, ZFYVE19, CD27-AS1, FARS2, GPAT2, GOLM1, CLK1, CDKN1C, OXCT1, SNORD49A, SNHG12, UROD, TNFSF13B, COMMD9,
VCPKMT, HIC1, EIF4EBP2, UBE2B, CHKB, SLC9A3, DACT3, CSRP1, LETMD1, BRD9, PPP2R2D, GATA2, TIAM1, PKD1P1, N4BP2L1, FNIP1, FAM131A, CHST5, ADARB1, PCK2, LOC100288069, PTGR2, ACSBG2, CTHRC1, LOC100128416,
PPT2, ZFYVE26, MECR, MAT2A, PJVK, CFAP70, HEXA, MBLAC2, RCOR2, PARP11, DYNLT4, CUL7, TNPO2, LRP3, CCDC28B, ZNF833P, ZBED3-AS1, EVA1B, LINC01347, TBCEL, LMF1, ZMYND12, SLX1A, SCARF2, FNBP4,
METTL17, SZT2, BTAF1, ZNF839, GATA3, GIGYF1, PMM1, LINC00926, LOC100507373, TCEAL8, RIN3, CCDC13, SYNC, MSX1, ZDHHC8, TMCC1-DT, CMTR1, DHRS4L1, PHKA2-AS1, CD72, MYLK4, LOC728024, TARS1, GRAMD1A, SKIC2,
TECTA, LOC100132287, C4B_2, RNF130, SPTSSA, TAF1B, FAM193B, ZNF182, GLMP, SHISAL2B, WDR70, VPS9D1, KIAA1586, SLCO4A1, TCERG1, MYO1F, CAMK1D, ENO3, TMEM59L, MIR1254-1, SPATA25, CORIN, GUCA1B, GGA1, NKD1,
DHX58, TXNIP, C2orf92, TOGARAM1, CCDC14, LARS1, PNISR, ITGB2, ICE1, NPIPA5, CCDC154, SLCO4A1-AS1, SNORA55, BTBD19, ZNF557, GMPR, POLM, SNORD52, SNHG32, GPR62, RAD17, SRA1, C4B, LHX4, YJU2B,
PRR3, PAN2, TMEM198, PLXDC1, ARHGEF2, TBL1X, ZNF37BP, PPIE, UAP1L1, ABLIM2, COQ6, SECISBP2, ARL9, TSSK3, C1QTNF12, YPEL3, LOC100129033, MORF4L2-AS1, SYNE3, LAT, FAM149B1, DCST2, POC5, THOC2, GUSBP15,
SNORA61, CAMLG, LOC100288637, PRKRIP1, ATG14, ZNF280D, GMDS-DT, PQBP1, PSD, FMNL3, ZNF117, RAP1GAP2, PLA2G6, YBX2, LINC00174, UXT, INCA1, C1QTNF3-AMACR, CHKB-CPT1B, CSGALNACT2, C5orf22, RSRP1, SAXO4, TTC28, WBP11P1,
TRIM52, DHPS, ABCA7, HP1BP3, CD27, H2AC15, RFX7, DROSHA, HERC2P2, GDPD5, VAMP1, MUC1, MEI1, AHRR, CALCOCO1, NEXN-AS1, C4A, FGF7P3, SNORD54, F8, SMARCD3, TRIM17, C5orf34, APBB3, MIA3,
DCAF8, IRF9, FBXL16, ZCCHC24, PNN, RLIM, SEPTIN7P2, LOC100652758, ATRX, SLC25A36, LAGE3P1, LOC100132731, ZNF93, LINC00324, RSPH9, PPP1R36, ZNF674-AS1, KATNAL2, PGBD1, SCARNA13, GPR156, AGAP5, ZNF318, MTMR9LP, MIR647,
ZBTB8A, SEC31B, SLC39A13, MAPDA, FKBP11, MIR1304, EPHA4, RSPO1, ACSL1, CNN1, FTSJ1, C11orf58, FUS, AK7, CBX5, UTP11, FLJ38717, MRPS6, ZC3H6, SUPT16H, ACAP3, GUSBP11, DYRK1A, RBAKDN, RBBP4,
GRIK1, ZNF195, AMACR, USE1, MALAT1, SNORD99, LOC100507547, SCIMP, UXT-AS1, PDCD6, CCNG1, ASMTL, NSUN5P1, CIRBP, PHKG1, SNORA50A, FAM167B, PPP1R3E, ZSWIM8-AS1, DAP, CCDC77, KLHDC1, STOX1, PDXDC2P, LETM2,
PDZD2, DELE1, CKAP5, SLF2, ZNF436-AS1, BABAM1, ATG2B, TMEM198B, ST3GAL2, MADD, ZNF276, SPPL2B, ADAMTSL4, NAIP, INSR, TCF25, ZNF718, URB1, LOC554249, ARID4A, SRSF5, BRD8, ZNF692, CFAP410, NKAP,
LOC100506014, TSGA13, THAP9-AS1, HPDL, TTC33, BICRAL, RTL6, ADCY9, MT-TL2, ZMYM6, KLHL26, GATD3, AGAP11, EHMT2, PPFIA4, CSAD, ITGA10, FAM216A, LOC100287290, LDLRAD3, KNSTRN, WDR13, ANKRD31, EXOC3, NPPA,
KCTD20, PKD1, FNDC5, GMPR2, ANXA6, PANK3, LENG9, ATG13, NBPF12, GANC, FAM86B3P, NGDN, SLC17A7, SNED1, CLK4, PNMA2, LINC00847, PEX11B, SNORD38B, INPP5B, APOBEC3D, LINC01000, ZBTB1, EIF3A, DDX24,
JMJD1C, TRPV1, DOCK11, TAF1L, DYNC2I1, NUDT13, MATN1-AS1, DCHS1, CNOT8, CCNL2, SPIDR, MIR1307, PIAS2, ACP5, LOC100506639, FYN, LOC692247, ST3GAL3, TNXB, DDX50, OGA, PRP4K, PTK7, NEMF, MYO9B,
SLFNL1-AS1, EXOSC10, TUBGCP6, MIR3064, TLN2, TTC1, MTRNR2L8, PSMA3-AS1, DDX39A, GNG3, DNM2, STARD9, FLJ42351, PPP1R12B, MAP3K12, XPNPEP3, TRIM66, NFIX, BUB3, ZKSCAN8, PHYKPL, LOC155060, LOC100630923, AARS2, MRPS30,
SLC4A8, KLHL17, APOBEC3F, CCDC106, ZSWIM8, KDM4A, PALD1, AKT1, MIIP, CXorf38, WASH3P, LINC01816, GNL3L, BATF3, KCNQ4, KHDC4, CEP152, KIAA0586, MDC1, THOC5, CFP, ZNF700, ZNF106, TCEAL4, TPP1,
PHF1, RIMOC1, SRP19, ZNF333, NNT, PCOLCE-AS1, DCP2, TCEAL3, CAGE1, COPG1, MIMS2, LSM11, NIPBL, PDPR, C15orf62, MIR4712, DDB2, PAPSS1, LRIG1, ABCA3, UAP1, PGGHG, MAU2, RINL, APOBEC3A,
WDR18, CAPRIN1, ATP6V1H, RBM25, DCTN4, LOC645405, SMPD5, ZMYM3, SCYL1, ASTN2, RUFY1, STAG3L3, DENND4B, TNRC6C, DUSP2, STMN3, PLAGL1, NNT-AS1, CREBRF, AVEN, CCT6A3P, C9orf40, WHAMMP3, AGER, LHPP,
CDKL3, WWC3, MAD2L2, LMNTD2, BPHL, CROCC, ZNF3, WDR25, ZNF767P, DNHD1, DNAJC17, GTPBP2, WARS1, TMEM121B, RPEL1, RPS10P7, ATXN10, CROCCP2, FAM78A, DHX16, PRR5L, RCN1, UBXN11, IGBP1, TGFBR3L,
ARFGAP2, ENO2, ACIN1, ADGRL1, PPP2R3C, METTL3, LYL1, ARFGAP3, RPRD2, CDCA7, FHL3, RFTN2, CLUL1, DNAL1, C1QL3, ZNF431, CEP162, MIR5047, ANKHD1-EIF4EBP3, TRMU, RBAK, DNAJC4, ADCK1, ANKHD1, ATP6V1B1,
CCDC30, SREK1IP1, NEK9, NTN1, FAM184B, CERS1, OTUD5, MT-TS2, ENOSF1, OCLM, TMEM151B, ZFYVE1, ARHGAP9, BNIP2, COMMD10, SPEG, VWCE, IK, ZNF177, A1BG, TSNAXIP1, MCM3, INPPL1, MKI67, ERFE,
BMS1P4, CORT, MMP19, NEIL1, LOC284600, DICER1-AS1, EDRF1, LOC100505951, SUGP2, PGK1, SF3A3, HAUS5, KIF7, SETD4, ACOX2, RGL4, PILRB, GOLGA8B, PLEKHO1, SSPOP, CYP2D6, TMPRSS6, H2BC15, FUCA2, EEF1E1-BLOC1S5,
LOC100505991, TRAPPC6B, INE2, FAM227A, PDHX

Gene list: OVCA 420
Human epithelial ovarian cancer cell line. (BRENDA Tissue and Enzyme Source Ontology, BTO_0002563)
